Hypergammaglobulinemia
Mus musculus, Alliance of Genome Resources disease annotations

An excess of GAMMA-GLOBULINS in the serum due to chronic infections or PARAPROTEINEMIAS.

Identifier: DOID:9005358
Synonyms: Hypergammaglobulinemia; Hypergammaglobulinemias; Hyperimmunoglobulinemia; Hyperimmunoglobulinemias
Parent terms: is a blood protein disease; is a Signs and Symptoms; is a Immunoproliferative Disorders
Child terms with annotated genes: mevalonic aciduria (3); immunodeficiency with hyper-IgM type 2 (1); immunodeficiency with hyper IgM type 5 (1); monoclonal gammopathy of uncertain significance (5)
Evidence codes: IEA electronic annotation

Associated genes (2):
- Cd40 (CD40 antigen): implicated via orthology, IEA based on CD40 (Hsa)
- Aicda (activation-induced cytidine deaminase): implicated via orthology, IEA based on AICDA (Hsa)

Further genes annotated to more specific terms (9):
- Nefh (neurofilament, heavy polypeptide)
- Myd88 (myeloid differentiation primary response gene 88)
- Il1a (interleukin 1 alpha)
- Il1rn (interleukin 1 receptor antagonist)
- Ctla4 (cytotoxic T-lymphocyte-associated protein 4)
- Crp (C-reactive protein, pentraxin-related)
- Ung (uracil DNA glycosylase)
- Mvk (mevalonate kinase)
- Tnf (tumor necrosis factor)
